Organism: Homo sapiens
Source: ChEA3 tissue library, hematopoietic
Content: genes co-expressed with the factor in samples of this tissue

Co-expressed genes (300):
RP11-15K19.2, HMGN2P26, RP11-146P2.1, TAS2R3, SGO1P2, NDUFA5P9, METTL15P3, SOCS7, RPS29P2, RHO, RP3-391O22.1, OR2A7, SPECC1L, RP11-753B7.2, BP-21264C1.1, KRTAP6-3, IFNL3P1, PSMA6P4, SYT3, KHSRP, MAZ, FEM1B, SCAF1, TAS2R5, VPS26A,
SF3A2, HNRNPUL1, CPSF1, DCAF15, ATXN2L, PRR12, PTBP1, NACC1, ZNF768, TRIM28, MGAT1, PRRC2A, NELFB, SENP3, RAVER1, PPP6R1, RP11-432M8.18, U2AF2, CALM3, FBXL19, HNRNPUL2, KLHDC3, CANT1, PSMD3, TRAF7,
NMNAT1P1, FAF1, YBX1, UBE2M, ERF, HDGF, EIF5A, SCRIB, MTA1, ZBTB12, HNRNPUL2-BSCL2, CLDN7, RBM42, RPL23AP4, LMNB1, RPS2, LMNB2, TELO2, PRPF19, CCDC106, ILF3, ZNF777, NEURL4, CLUH, UBTF,
HNRNPL, MTA2, H2AX, HMGA1, AP1B1, ANAPC2, EIF4G1, RCC2, HNRNPM, CNOT3, NDOR1, ZNF598, UPF1, GSK3A, BAG6, CARM1, ZNF865, SREBF2, HCFC1, GANAB, CHTF8, EEF2, KIFC1, CHERP, GATAD2A,
RP11-589F5.4, TTLL12, ARHGDIA, SDF4, PES1, KLF16, NRARP, NFKBIL1, TAF15, CBFA2T3, RPL34P17, MMP27, ARHGEF2, ZNF653, ZNF559, POLR2A, DAZAP1, ATAD3A, HSF1, CLPTM1, HNRNPAB, GNB1, VARS1, PPP1R9B, USP19,
USP5, DNM2, NOP9, WDR5, HIRA, TMEM250, CCAR2, SF3A1, LRFN4, SLC7A1, CIC, SNRNP70, SPINDOC, CTC-281F24.5, YWHAG, SSRP1, ESRRA, MARK2, COX6A1P3, HRH2, HNRNPK, EIF4H, RALY, PPP3R1, SRRT,
ABHD16B, GLYR1, PCBP1, HNRNPA2B1, AKT1, ATP1A1, UBE2S, DDX54, SBF1, ACTN4, FUS, INO80E, AC093166.1, SEC61A1, FZR1, PKN1, KDM5C, CSNK1G2, DGCR2, SH3BP5L, REXO1, RECQL4, RP11-139F4.2, APH1A, DYNLL1P4,
AC080002.1, INTS1, CSK, PBX2, CEP131, PPAN-P2RY11, IQCB2P, PFKL, PCYT2, TMEM259, DOT1L, YKT6, CHRNA6, USP20, SART1, SLC52A2, SEC16A, MGAT4B, CYCSP17, DYNLL2, TLE5, INPPL1, RNPEPL1, RAB35, HNRNPA0,
PPP3R2, PFN1, ELK1, SLC4A2, TMEM129, GJD3, ABHD17A, CENPB, SLC1A5, TUBB, RP11-465N4.2, LYL1, ATXN7L3, SRSF1, AGAP2, LRRC59, MTSS2, TMEM102, SAFB, CAPN15, SH3GLB2, ATP2A2, RAB11B, SRRM2, SREBF1,
SLC25A10, RAC3, UBALD1, ATP2A3, HNRNPA3, LSM14B, IRAK1, WDTC1, IGHEP2, LRP5, MCM2, RP11-267M23.6, CTU1, LZTS2, GNB2, FASN, NSMF, OR52B3P, ZDHHC8, ADAT3, TSC22D4, ISY1-RAB43, NME4, WBP1LP2, RP11-85L21.5,
CAPN1, FKBP4, MRPL12, DLG4, NOP53, SERBP1, BOP1, PCNX3, SMARCB1, KDM4A, HNRNPD, EEF1G, DVL1, PIM1, ATN1, LSS, HNRNPF, ACTR2, RPL6, RPL28, MSN, CBX8, C1orf105, ISOC2, TMUB1,
RPL7A, RRS1, ARFGAP1, RAB40C, UBA1, TYMS, TTYH3, PDAP1, AC002310.11, FURIN, SCYL1, AP3D1, PYCR2, RP11-124G5.1, PRR13P1, PTGES3, FBL, CABYRP1, MAF1, HSPBP1, SSBP4, ANP32A, ZNF646, ATP13A1, IDH2

Transcription factor: FIZ1 (FLT3 interacting zinc finger 1)
